# membrane-bounded organelle (part 1 of 3)

Organism: Homo sapiens
Source: Harmonizome dataset GO Cellular Component Annotations 2015
Set type: cellular component

Organized structure of distinctive morphology and function, bounded by a single or double lipid bilayer membrane. Includes the nucleus, mitochondria, plastids, vacuoles, and vesicles. Excludes the plasma membrane. (Gene Ontology, GO_0043227)

Genes (9025):
A1BG, A1CF, A2M, A3GALT2, A4GALT, AAAS, AAK1, AARS1, AARS2, AASDHPPT, AASS, AATF, ABAT, ABCA1, ABCA10, ABCA12, ABCA13, ABCA2, ABCA3, ABCA4, ABCA5, ABCA6, ABCA7, ABCA9, ABCB1,
ABCB11, ABCB4, ABCB6, ABCB7, ABCB8, ABCB9, ABCC1, ABCC11, ABCC12, ABCC6, ABCD1, ABCD2, ABCD3, ABCD4, ABCE1, ABCG1, ABCG2, ABHD10, ABHD11, ABHD14A, ABHD14B, ABHD5, ABHD6, ABHD8, ABI1,
ABL1, ABRAXAS1, ABT1, ABTB2, ACAA1, ACAA2, ACACA, ACACB, ACAD10, ACAD11, ACAD9, ACADL, ACADM, ACADS, ACADSB, ACADVL, ACAT1, ACAT2, ACBD3, ACBD5, ACD, ACE, ACE2, ACER1, ACER2,
ACHE, ACIN1, ACKR1, ACKR2, ACKR3, ACKR4, ACLY, ACMSD, ACO1, ACO2, ACOD1, ACOT11, ACOT13, ACOT2, ACOT4, ACOT7, ACOT8, ACOT9, ACOX1, ACOX2, ACOX3, ACOXL, ACP1, ACP2, ACP3,
ACP5, ACP6, ACR, ACRBP, ACRV1, ACSBG1, ACSBG2, ACSF2, ACSF3, ACSL1, ACSL3, ACSL4, ACSL5, ACSL6, ACSM1, ACSM2A, ACSM2B, ACSM6, ACSS2, ACSS3, ACTA1, ACTA2, ACTB, ACTBL2, ACTC1,
ACTG1, ACTG2, ACTL6A, ACTL6B, ACTL7A, ACTN1, ACTN2, ACTN3, ACTN4, ACTR1A, ACTR1B, ACTR2, ACTR3, ACTR3B, ACTR3C, ACTR5, ACTR6, ACTR8, ACTRT3, ACVR1B, ACY1, ACY3, ACYP1, ACYP2, ADA,
ADAD1, ADAM10, ADAM12, ADAM15, ADAM8, ADAM9, ADAMTS3, ADAMTS9, ADAP1, ADAR, ADARB2, ADCK1, ADCK2, ADCK5, ADCY1, ADCYAP1R1, ADD1, ADD2, ADGRE5, ADGRG1, ADGRG2, ADGRV1, ADH5, ADH6, ADHFE1,
ADI1, ADIG, ADIPOQ, ADIRF, ADNP, ADNP2, ADO, ADORA1, ADORA3, ADPGK, ADRA1A, ADRA1B, ADRA2C, ADRB1, ADRB2, ADRB3, ADSS2, AEBP1, AEN, AFAP1L1, AFF3, AFF4, AFG1L, AFG2A, AFG3L2,
AFM, AFMID, AFTPH, AGA, AGAP2, AGAP3, AGBL4, AGBL5, AGFG1, AGK, AGL, AGMAT, AGMO, AGO1, AGO2, AGPAT1, AGPAT2, AGPAT3, AGPAT5, AGPS, AGR2, AGRN, AGRP, AGT, AGTPBP1,
AGTRAP, AGXT, AGXT2, AHCTF1, AHCY, AHCYL1, AHNAK, AHNAK2, AHR, AHSA1, AHSG, AICDA, AIF1, AIF1L, AIFM1, AIFM2, AIFM3, AIM2, AIMP1, AIMP2, AIPL1, AIRE, AJUBA, AK1, AK2,
AK3, AK7, AK9, AKAP1, AKAP10, AKAP11, AKAP13, AKAP17A, AKAP3, AKAP4, AKAP6, AKAP7, AKAP8, AKAP8L, AKAP9, AKIRIN1, AKIRIN2, AKNA, AKR1A1, AKR1B1, AKR1B10, AKR1C1, AKR1C3, AKR1C4, AKR1D1,
AKR1E2, AKR7A2, AKR7A3, AKT1, AKT2, AKT3, AKTIP, ALAD, ALAS1, ALAS2, ALB, ALCAM, ALDH16A1, ALDH18A1, ALDH1A1, ALDH1A3, ALDH1B1, ALDH1L1, ALDH1L2, ALDH2, ALDH3A1, ALDH3A2, ALDH3B1, ALDH5A1, ALDH6A1,
ALDH7A1, ALDH8A1, ALDH9A1, ALDOA, ALDOB, ALDOC, ALG1, ALG12, ALG1L1P, ALG2, ALG9, ALK, ALKBH1, ALKBH2, ALKBH3, ALKBH4, ALKBH5, ALKBH6, ALKBH8, ALMS1, ALOX12, ALOX15B, ALOX5AP, ALPK3, ALPL,
ALS2, ALS2CL, ALX1, ALX3, ALX4, ALYREF, AMACR, AMBP, AMBRA1, AMDHD2, AMER1, AMFR, AMIGO2, AMN, AMOT, AMOTL2, AMPH, AMT, AMY2A, AMY2B, ANAPC4, ANAPC5, ANAPC7, ANG, ANGPT1,
ANGPT2, ANGPTL1, ANGPTL2, ANGPTL6, ANHX, ANK1, ANK3, ANKAR, ANKFY1, ANKRA2, ANKRD1, ANKRD11, ANKRD13A, ANKRD13B, ANKRD13C, ANKRD13D, ANKRD17, ANKRD2, ANKRD27, ANKRD30A, ANKRD33, ANKRD34B, ANKRD37, ANKRD42, ANKRD49,
ANKRD50, ANKRD54, ANKRD6, ANKRD7, ANLN, ANO1, ANO6, ANO7, ANP32A, ANP32B, ANP32E, ANPEP, ANTXR1, ANXA1, ANXA10, ANXA11, ANXA13, ANXA2, ANXA3, ANXA4, ANXA5, ANXA6, ANXA7, ANXA8L1, ANXA9,
AOC1, AOC3, AOX1, AP1AR, AP1G1, AP1G2, AP1M1, AP1M2, AP1S1, AP2A2, AP2B1, AP2M1, AP3B1, AP3B2, AP3D1, AP3M1, AP3M2, AP3S1, AP3S2, AP4B1, AP4E1, AP4M1, AP4S1, AP5M1, AP5S1,
AP5Z1, APAF1, APBA1, APBB1, APBB2, APBB3, APC, APC2, APCS, APEH, APEX1, APEX2, APH1A, APH1B, API5, APLF, APLP1, APLP2, APMAP, APOA1, APOA2, APOB, APOBEC3B, APOBEC3C, APOBEC3H,
APOC1, APOC2, APOC3, APOD, APOE, APOH, APOM, APOO, APP, APPBP2, APPL1, APPL2, APRT, APTX, AQP1, AQP11, AQP2, AQP5, AQP8, AQP9, AQR, AR, ARAP1, ARB2A, ARC,
ARCN1, AREG, AREL1, ARF1, ARF3, ARF4, ARF5, ARF6, ARFGAP2, ARFGAP3, ARFGEF1, ARFGEF2, ARFGEF3, ARFRP1, ARG1, ARG2, ARGFX, ARGLU1, ARHGAP1, ARHGAP19, ARHGAP21, ARHGAP22, ARHGAP23, ARHGAP30, ARHGAP35,
ARHGAP39, ARHGAP4, ARHGAP44, ARHGDIA, ARHGDIB, ARHGDIG, ARHGEF12, ARHGEF18, ARHGEF2, ARID1A, ARID3A, ARID3B, ARID3C, ARID4A, ARID4B, ARID5A, ARID5B, ARIH2, ARL1, ARL14, ARL15, ARL2, ARL2BP, ARL3, ARL4A,
ARL4C, ARL6, ARL6IP4, ARL6IP5, ARL8A, ARL8B, ARMC1, ARMC10, ARMC12, ARMC3, ARMC7, ARMC9, ARMS2, ARNT, ARNT2, ARPC1A, ARPC1B, ARPC2, ARPC3, ARPC5, ARPC5L, ARRB1, ARRB2, ARRDC1, ARRDC3,
ARRDC4, ARSA, ARSB, ARSD, ARSF, ARSG, ARSL, ART3, ARX, AS3MT, ASAH1, ASAH2, ASB10, ASB9, ASCC3, ASCL1, ASCL2, ASCL3, ASCL4, ASF1A, ASH1L, ASH2L, ASL, ASPA, ASPH,
ASPM, ASPNAT, ASPSCR1, ASRGL1, ASS1, ASTL, ASTN1, ASTN2, ASXL1, ASXL3, ATAD1, ATAD2, ATAD2B, ATAD3A, ATAD5, ATCAY, ATE1, ATF1, ATF2, ATF3, ATF4, ATF6, ATF6B, ATF7, ATF7IP,
ATF7IP2, ATG13, ATG14, ATG16L1, ATG5, ATG9A, ATIC, ATL1, ATL2, ATL3, ATM, ATMIN, ATN1, ATOH1, ATOH7, ATOH8, ATOSB, ATP10A, ATP10B, ATP10D, ATP11A, ATP11B, ATP11C, ATP13A2, ATP1A1,
ATP1A2, ATP1A3, ATP1B1, ATP1B3, ATP2A1, ATP2A2, ATP2A3, ATP2B1, ATP2B2, ATP2B3, ATP2C1, ATP5F1A, ATP5F1B, ATP5F1C, ATP5F1D, ATP5IF1, ATP5MC1, ATP5ME, ATP5MF, ATP5MG, ATP5MK, ATP5PB, ATP5PD, ATP5PF, ATP5PO,
ATP6AP1, ATP6AP2, ATP6V0A1, ATP6V0A2, ATP6V0A4, ATP6V0C, ATP6V0D1, ATP6V0D2, ATP6V1A, ATP6V1B1, ATP6V1B2, ATP6V1C1, ATP6V1C2, ATP6V1D, ATP6V1E1, ATP6V1E2, ATP6V1F, ATP6V1G1, ATP6V1G2, ATP6V1H, ATP7A, ATP7B, ATP8A1, ATP8A2, ATP8B1,
ATP8B2, ATP8B3, ATP8B4, ATP9A, ATP9B, ATPAF1, ATPAF2, ATR, ATRIP, ATRN, ATRX, ATXN1, ATXN1L, ATXN2, ATXN3, ATXN7, AUH, AUP1, AURKA, AURKAIP1, AURKB, AVL9, AVP, AVPR1A, AVPR1B,
AVPR2, AXIN1, AXIN2, AXL, AZGP1, AZIN1, AZIN2, AZU1, B2M, B3GALNT2, B3GALT5, B3GAT3, B3GNT1, B3GNT2, B3GNT8, B4GALT1, B4GALT3, B4GALT5, B4GALT7, B9D2, BAAT, BABAM1, BABAM2, BACE1, BACE2,
BACH1, BACH2, BAD, BAG1, BAG4, BAG5, BAG6, BAIAP2, BAIAP2L1, BAK1, BANF1, BANF2, BAP1, BARD1, BARHL1, BARX1, BASP1, BATF, BATF2, BATF3, BAX, BAZ2B, BBC3, BBOX1, BBS7,
BCAM, BCAP31, BCAS1, BCAS2, BCAS3, BCAT1, BCAT2, BCCIP, BCDIN3D, BCKDHA, BCKDHB, BCKDK, BCL10, BCL11B, BCL2, BCL2L1, BCL2L10, BCL2L12, BCL2L13, BCL2L15, BCL2L2, BCL3, BCL6, BCL6B, BCL9,
BCL9L, BCLAF1, BCLAF3, BCO2, BCOR, BCR, BCS1L, BDH1, BDH2, BDKRB1, BDKRB2, BDNF, BDP1, BECN1, BEND5, BEND6, BEND7, BET1, BET1L, BEX1, BEX2, BEX3, BEX4, BEX5, BFAR,
BFSP1, BGLAP, BGN, BHLHA15, BHLHA9, BHLHE22, BHLHE23, BHLHE40, BHLHE41, BHMT, BHMT2, BICD1, BICD2, BID, BIN1, BIRC2, BIRC3, BIRC5, BIRC6, BIRC7, BIRC8, BIVM, BKGD, BLID, BLM,
BLMH, BLOC1S1, BLOC1S2, BLOC1S3, BLOC1S5, BLOC1S6, BLTP1, BLVRA, BLVRB, BLZF1, BMAL1, BMAL2, BMF, BMP1, BMP3, BMP5, BMP6, BMP7, BMS1, BNC1, BNC2, BNIP1, BNIP2, BNIP3, BNIP3L,
BNIPL, BOK, BOLA1, BPGM, BPHL, BPI, BPIFA2, BPIFB1, BPIFB2, BPNT1, BPNT2, BPTF, BRAF, BRAT1, BRCA1, BRCA2, BRCC3, BRD1, BRD2, BRD3, BRD4, BRD7, BRD8, BRDT, BRI3BP,
BRINP3, BRIP1, BRIX1, BRK1, BRMS1, BROX, BRPF1, BRSK1, BRSK2, BRWD1, BRWD3, BSG, BSN, BST1, BST2, BSX, BTAF1, BTBD10, BTBD3, BTBD7, BTD, BTF3, BTG1, BTG2, BTK,
BTN2A1, BTN2A2, BTN3A3, BUD13, BUD31, BYSL, C11orf24, C11orf52, C14orf119, C15orf62, C16orf46, C16orf78, C16orf89, C19orf12, C19orf18, C19orf33, C1D, C1GALT1C1, C1orf116, C1orf174, C1orf210, C1orf52, C1QA, C1QB, C1QBP,
C1QC, C1QTNF3, C1QTNF5, C1QTNF9B, C1R, C1RL, C1S, C2, C2CD2, C2CD4A, C2orf42, C3, C5, C5AR1, C5orf46, C5orf63, C6, C6orf120, C6orf136, C6orf58, C7, C8A, C8B, C8G, C9,
C9orf72, CA1, CA2, CA4, CA5A, CA5B, CA6, CAB39, CAB39L, CABLES1, CABP1, CABP2, CABYR, CACNA1A, CACNA1S, CACNA2D1, CACNB1, CACTIN, CACYBP, CAD, CADM1, CADM4, CALB1, CALB2, CALCA,
CALCOCO1, CALCOCO2, CALCRL, CALHM5, CALML3, CALML5, CALML6, CALR, CALU, CAMK1, CAMK1D, CAMK2A, CAMK2D, CAMK2N2, CAMK4, CAMKK1, CAMKK2, CAMKMT, CAMLG, CAMP, CAMTA1, CAMTA2, CAND1, CAND2, CANT1,
CANX, CAP1, CAPG, CAPN1, CAPN10, CAPN11, CAPN2, CAPN3, CAPN5, CAPN7, CAPN8, CAPNS1, CAPRIN2, CAPS, CAPZA1, CAPZA2, CAPZA3, CAPZB, CARD11, CARD19, CARD8, CARF, CARHSP1, CARM1, CARMIL1,
CARTPT, CASP12, CASP14, CASP2, CASP3, CASP4, CASP7, CASP8, CASP8AP2, CASP9, CASQ1, CASQ2, CASZ1, CAT, CATIP, CATSPER3, CATSPER4, CAV1, CAV2, CAV3, CAVIN1, CBFA2T2, CBFA2T3, CBFB, CBL,
CBLC, CBLIF, CBLN3, CBR1, CBX1, CBX2, CBX3, CBX4, CBX5, CBX6, CBX7, CBX8, CBY1, CBY2, CC2D1A, CC2D1B, CCAR2, CCDC106, CCDC110, CCDC136, CCDC154, CCDC22, CCDC25, CCDC3, CCDC30,
CCDC47, CCDC51, CCDC59, CCDC62, CCDC78, CCDC85B, CCDC86, CCDC88A, CCDC89, CCDC90B, CCDC91, CCDC93, CCHCR1, CCIN, CCL2, CCL28, CCN2, CCN3, CCN5, CCNA2, CCNB1, CCND1, CCND2, CCND3, CCNDBP1,
CCNE1, CCNF, CCNG1, CCNH, CCNJ, CCNJL, CCNK, CCNL1, CCNL2, CCNT1, CCNT2, CCNY, CCR5, CCS, CCT2, CCT3, CCT4, CCT5, CCT6A, CCT7, CCT8, CD101, CD14, CD164, CD177,
CD19, CD1E, CD207, CD209, CD22, CD248, CD27, CD274, CD276, CD2AP, CD2BP2, CD300A, CD300E, CD300LG, CD320, CD33, CD34, CD36, CD37, CD38, CD4, CD40, CD44, CD46, CD47,
CD48, CD53, CD55, CD58, CD59, CD5L, CD63, CD7, CD70, CD74, CD79A, CD79B, CD81, CD82, CD84, CD86, CD9, CD93, CDAN1, CDC14A, CDC14B, CDC20, CDC25C, CDC27, CDC34,
CDC37, CDC42, CDC42BPA, CDC42BPB, CDC42EP1, CDC42SE2, CDC45, CDC50A, CDC5L, CDC6, CDC7, CDC73, CDCA4, CDCA5, CDCA7, CDCA7L, CDCA8, CDH1, CDH11, CDH13, CDH15, CDH16, CDH2, CDH6, CDHR2,
CDHR5, CDIP1, CDIPT, CDK1, CDK11A, CDK11B, CDK12, CDK13, CDK14, CDK16, CDK2, CDK20, CDK2AP1, CDK4, CDK5, CDK5R1, CDK5RAP2, CDK5RAP3, CDK6, CDK7, CDK8, CDK9, CDKAL1, CDKL1, CDKL2,
CDKL3, CDKL5, CDKN1A, CDKN1B, CDKN1C, CDKN2A, CDKN2AIP, CDKN2B, CDKN2C, CDKN2D, CDS1, CDS2, CDSN, CDT1, CDX1, CDX4, CDYL, CDYL2, CEACAM1, CEACAM5, CEACAM8, CEBPA, CEBPB, CEBPD, CEBPG,
CEBPZ, CECR2, CELF1, CELF2, CELF3, CELF4, CELF5, CELF6, CEMIP, CEMIP2, CENPA, CENPB, CENPBD1P, CENPC, CENPE, CENPF, CENPH, CENPI, CENPN, CENPT, CENPU, CENPV, CEP131, CEP20, CEP250,
CEP290, CEP43, CEP57, CEP68, CEP83, CEP85, CERK, CERKL, CERS1, CERS2, CERS3, CERS4, CERS5, CERS6, CERT1, CES2, CES3, CETP, CFAP20, CFAP298, CFAP36, CFAP45, CFAP68, CFAP70, CFAP91,
CFB, CFD, CFH, CFHR1, CFHR3, CFI, CFL1, CFL2, CFTR, CGGBP1, CGRRF1, CHAC1, CHAF1B, CHAMP1, CHAT, CHCHD1, CHCHD10, CHCHD2, CHCHD3, CHCHD4, CHCHD6, CHD1, CHD1L, CHD2, CHD3,
CHD4, CHD5, CHD7, CHD8, CHD9, CHEK1, CHEK2, CHFR, CHGA, CHGB, CHI3L1, CHIC1, CHIC2, CHID1, CHIT1, CHL1, CHMP1A, CHMP1B, CHMP2A, CHMP2B, CHMP4A, CHMP4B, CHMP4C, CHMP5, CHMP6,
CHP1, CHP2, CHPT1, CHST10, CHST11, CHST14, CHST2, CHST4, CHST5, CHST6, CHTOP, CHUK, CIAO2B, CIART, CIB1, CIC, CIDEA, CIDEC, CILK1, CILP, CILP2, CIMAP3, CIMIP2A, CIMIP2C, CINP,
CIPC, CIRBP, CIRSR, CISD1, CISD2, CISD3, CIT, CITED1, CITED2, CITED4, CIZ1, CKAP4, CKB, CKMT2, CLASP1, CLASP2, CLASRP, CLCA4, CLCC1, CLCF1, CLCN3, CLDN11, CLDN14, CLDN19, CLDN2,
CLDN3, CLDN5, CLDN8, CLEC14A, CLEC2D, CLEC3B, CLGN, CLIC1, CLIC2, CLIC3, CLIC4, CLIC5, CLIC6, CLINT1, CLIP1, CLIP3, CLK1, CLK2, CLK3, CLK4, CLMP, CLN3, CLN5, CLN6, CLN8,
CLNS1A, CLOCK, CLP1, CLPB, CLPP, CLPS, CLPX, CLRN3, CLSTN1, CLSTN3, CLTA, CLTB, CLTC, CLTCL1, CLTRN, CLU, CLVS1, CLVS2, CLYBL, CMAS, CMBL, CMC1, CMC2, CMC4, CMIP,
CMPK1, CMPK2, CMTM6, CMTM8, CMTR1, CMTR2, CNBP, CNDP2, CNFN, CNIH4, CNKSR2, CNN2, CNOT10, CNOT11, CNOT12, CNOT2, CNOT3, CNOT4, CNOT6, CNOT6L, CNOT7, CNOT8, CNOT9, CNP, CNPY2,
CNR1, CNST, CNTLN, CNTN1, CNTNAP2, COA1, COA3, COA4, COA5, COA6, COA8, COASY, COBLL1, COCH, COG1, COG3, COG5, COG7, COIL, COL12A1, COL14A1, COL15A1, COL18A1, COL1A1, COL1A2,
COL26A1, COL4A2, COL5A1, COL5A3, COL6A1, COL6A2, COL6A3, COL8A1, COLEC12, COMMD1, COMMD10, COMMD3, COMMD4, COMMD5, COMMD6, COMMD7, COMMD8, COMMD9, COMP, COMT, COMTD1, COPA, COPB1, COPE, COPRS,
COPS3, COPS4, COPS5, COPS6, COPS8, COPZ2, COQ3, COQ4, COQ5, COQ6, COQ7, COQ8A, COQ9, CORO1A, CORO1B, COTL1, COX10, COX11, COX14, COX15, COX17, COX20, COX4I1, COX5A, COX5B,
COX6B1, COX6C, COX7A1, COX7A2, COX7C, COX8C, COXFA4, COXFA4L3, CP, CPA3, CPB2, CPD, CPE, CPEB1, CPEB2, CPEB3, CPEB4, CPED1, CPLX2, CPM, CPN2, CPNE1, CPNE2, CPNE3, CPNE4,
CPNE5, CPNE6, CPNE7, CPNE8, CPNE9, CPOX, CPPED1, CPQ, CPSF6, CPSF7, CPT1A, CPT1B, CPT2, CPTP, CPVL, CPZ, CR1, CR2, CRABP2, CRACR2A, CRADD, CRAMP1, CRAT, CRB2, CRB3,
CRBN, CRCP, CREB1, CREB3, CREB3L1, CREB3L2, CREB3L3, CREB3L4, CREB5, CREBBP, CREBL2, CREBRF, CREBZF, CREG1, CREG2, CRELD2, CREM, CRHBP, CRHR1, CRHR2, CRIM1, CRIPAK, CRIPT, CRIPTO, CRISP1,
CRISP3, CRISPLD1, CRISPLD2, CRK, CRKL, CRNN, CROCC, CROT, CRP, CRTAC1, CRTAP, CRTC1, CRTC2, CRX, CRY1, CRY2, CRYAB, CRYBA1, CRYGB, CRYGC, CRYGD, CRYL1, CRYM, CRYZ, CS,
CSDC2, CSDE1, CSE1L, CSF1, CSK, CSKMT, CSNK1A1L, CSNK1D, CSNK1G1, CSNK1G2, CSNK1G3, CSNK2A1, CSNK2A2, CSNK2B, CSPG4, CSPG5, CSRNP1, CSRNP2, CSRNP3, CSRP1, CSRP2, CSRP3, CST11, CST3, CST4,
CST5, CST6, CSTA, CSTB, CSTF1, CSTF2, CSTF2T, CSTF3, CT83, CTBP1, CTBP2, CTBS, CTC1, CTCF, CTCFL, CTDSP1, CTDSPL, CTH, CTLA4, CTNNA1, CTNNB1, CTNNBIP1, CTNNBL1, CTNND1, CTNND2,
CTNS, CTPS2, CTSA, CTSB, CTSC, CTSD, CTSE, CTSF, CTSG, CTSH, CTSL, CTSO, CTSS, CTSV, CTSZ, CTTN, CTTNBP2, CTU1, CTU2, CUBN, CUL3, CUL4B, CUL5, CUL7, CUTA,
CUTC, CUX1, CUX2, CWC15, CWC22, CXADR, CXCL12, CXCL14, CXCR2, CXCR4, CXXC1, CYB5A, CYB5R1, CYB5R2, CYB5R3, CYB5R4, CYB5R5, CYBA, CYBB, CYBRD1, CYC1, CYCS, CYFIP1, CYFIP2, CYLC1,
CYLC2, CYP11A1, CYP11B1, CYP11B2, CYP17A1, CYP19A1, CYP1A1, CYP1A2, CYP1B1, CYP27B1, CYP2A13, CYP2A6, CYP2A7, CYP2B6, CYP2C18, CYP2C19, CYP2C8, CYP2C9, CYP2D6, CYP2E1, CYP2F1, CYP2J2, CYP2R1, CYP2S1, CYP2U1,
CYP2W1, CYP39A1, CYP3A4, CYP3A5, CYP46A1, CYP4A11, CYP4F12, CYP4F2, CYP51A1, CYP7A1, CYP8B1, CYRIB, CYS1, CYSRT1, CYSTM1, CYTH1, CYTH2, CYTH3, CYTH4, CYTIP, CZIB, D2HGDH, DAAM2, DAB2, DAB2IP,
DACH1, DACH2, DACT2, DAD1, DAG1, DAO, DAOA, DAP3, DAPK3, DARS1, DARS2, DAXX, DAZ1, DAZ2, DAZ3, DAZ4, DAZAP2, DAZL, DBF4B, DBI, DBNL, DBP, DBR1, DBT, DBX1,
DBX2, DCAF1, DCAF5, DCAF6, DCAF8, DCAKD, DCANP1, DCD, DCK, DCLK3, DCLRE1A, DCLRE1B, DCLRE1C, DCP1A, DCP1B, DCP2, DCPS, DCT, DCTD, DCTN2, DCTN4, DCUN1D4, DCX, DCXR, DDAH1,
DDAH2, DDB1, DDC, DDHD2, DDI2, DDIAS, DDIT3, DDIT4, DDN, DDO, DDOST, DDR1, DDR2, DDRGK1, DDT, DDTL, DDX1, DDX11, DDX17, DDX19B, DDX20, DDX21, DDX23, DDX25, DDX27,
DDX28, DDX31, DDX39A, DDX39B, DDX3X, DDX3Y, DDX4, DDX41, DDX42, DDX46, DDX5, DDX52, DDX53, DDX54, DDX59, DDX6, DEAF1, DECR1, DECR2, DEF6, DEFA3, DEFA5, DEFB1, DEGS1, DEK,
DELE1, DENND1A, DENND1B, DENND1C, DENND4A, DENND4B, DENND4C, DENND5A, DENND6A, DENND6B, DEPDC1, DEPP1, DERA, DERL1, DERL2, DES, DESI1, DET1, DFFA, DFFB, DGAT2, DGCR6L, DGCR8, DGKG, DGKH,
DGKI, DGKQ, DGKZ, DGLUCY, DGUOK, DHCR24, DHCR7, DHFR2, DHODH, DHRS1, DHRS2, DHRS4, DHTKD1, DHX15, DHX16, DHX29, DHX30, DHX32, DHX34, DHX36, DHX38, DHX57, DHX8, DHX9, DIABLO,
DIAPH2, DIAPH3, DICER1, DIDO1, DIMT1, DIP2A, DIP2B, DIP2C, DISC1, DISP3, DKC1, DLAT, DLC1, DLD, DLG1, DLG4, DLGAP5, DLK2, DLST, DLX1, DLX2, DLX3, DLX4, DLX6, DMAP1,
DMBT1, DMBX1, DMC1, DMKN, DMP1, DMRT1, DMRT2, DMRT3, DMRTA1, DMRTA2, DMRTB1, DMRTC2, DMTF1, DMTN, DMXL2, DNA2, DNAAF1, DNAAF4, DNAJA1, DNAJA2, DNAJA3, DNAJB1, DNAJB11, DNAJB2, DNAJB3P,
DNAJB4, DNAJB5, DNAJB6, DNAJB8, DNAJB9, DNAJC1, DNAJC10, DNAJC11, DNAJC13, DNAJC14, DNAJC17, DNAJC19, DNAJC2, DNAJC27, DNAJC3, DNAJC30, DNAJC4, DNAJC5, DNAJC7, DNAJC9, DNASE1, DNASE1L1, DNASE1L2, DNASE1L3, DNASE2,
DNASE2B, DND1, DNER, DNHD1, DNLZ, DNM1, DNM1L, DNM2, DNM3, DNMT1, DNMT3A, DNMT3B, DNMT3L, DNPEP, DNPH1, DNTTIP1, DNTTIP2, DOC2A, DOC2B, DOCK1, DOCK10, DOCK2, DOK1, DONSON, DOP1B,
DOT1L, DPAGT1, DPCD, DPEP1, DPF2, DPH1, DPH3, DPM1, DPM3, DPP3, DPP4, DPP6, DPP7, DPP9, DPPA2, DPPA3, DPPA4, DPRX, DPT, DPY19L2, DPY30, DPYS, DPYSL2, DPYSL3, DR1,
DRAM1, DRAM2, DRAP1, DRC4, DRC9, DRD1, DRD2, DRD3, DRG2, DRGX, DSC1, DSC2, DSE, DSG1, DSG2, DSG3, DSN1, DSP, DST, DSTN, DTD1, DTHD1, DTL, DTNBP1, DTX1,
DTX3L, DTYMK, DUOX2, DUS2, DUSP1, DUSP10, DUSP11, DUSP12, DUSP16, DUSP18, DUSP2, DUSP21, DUSP22, DUSP23, DUSP26, DUSP3, DUSP4, DUSP5, DUSP8, DUSP9, DUT, DUX1, DUX3, DUX4L4, DUXA,
DVL1, DVL2, DYM, DYNAP, DYNC1H1, DYNC1I1, DYNC2H1, DYNC2I1, DYNLL1, DYNLL2, DYNLRB2, DYNLT1, DYNLT3, DYNLT4, DYRK1A, DYRK1B, DYRK2, DYRK3, DYRK4, DYSF, DZIP1, E2F1, E2F3, E2F5, E2F6,
E2F7, E2F8, EAPP, EARS2, EBAG9, EBF1, EBF2, EBF3, EBF4, EBNA1BP2, EBP, EBPL, ECE1, ECH1, ECHDC1, ECHDC2, ECHDC3, ECHS1, ECI1, ECI2, ECM1, ECPAS, ECRG4, ECSIT, ECT2,
EDA, EDC4, EDEM1, EDF1, EDIL3, EDN1, EDRF1, EEA1, EED, EEF1A1, EEF1A2, EEF1AKMT1, EEF1B2, EEF1D, EEF1E1, EEF1G, EEF2, EEFSEC, EFCAB13, EFCAB6, EFEMP1, EFEMP2, EFHD1, EFNA1, EFNB1,
EFR3A, EGF, EGFR, EGLN1, EGLN2, EGLN3, EGR1, EGR2, EGR3, EGR4, EHD1, EHD2, EHD3, EHD4, EHF, EHHADH, EHMT1, EHMT2, EI24, EID1, EID2B, EID3, EIF1, EIF1AD, EIF2AK2,
EIF2AK3, EIF2B5, EIF2D, EIF2S1, EIF2S2, EIF2S3, EIF3A, EIF3B, EIF3E, EIF3G, EIF3H, EIF3I, EIF3K, EIF4A1, EIF4E, EIF4ENIF1, EIF5, EIF5A, EIF5B, EIF6, ELAC1, ELAC2, ELANE, ELAPOR1, ELAVL1,
ELF1, ELF2, ELF3, ELF5, ELFN1, ELK1, ELK3, ELL3, ELOA, ELOA2, ELOA3BP, ELOA3DP, ELOB, ELOF1, ELOVL1, ELOVL2, ELOVL3, ELOVL4, ELOVL5, ELOVL6, ELOVL7, ELP5, EMC2, EMC8, EMD,
EME1, EME2, EMG1, EMID1, EMILIN1, EML5, EMP2, EMX1, EMX2, EN1, EN2, ENC1, ENDOD1, ENDOG, ENO1, ENO2, ENO3, ENOPH1, ENOSF1, ENPEP, ENPP3, ENPP4, ENPP6, ENPP7, ENTPD1,
ENTPD2, ENTPD4, ENTPD5, ENTPD6, ENTR1, EOMES, EP300, EPB41, EPB41L2, EPB41L5, EPC1, EPCAM, EPDR1, EPHA10, EPHA3, EPHA4, EPHA5, EPHB1, EPHB4, EPHX2, EPM2AIP1, EPN1, EPN2, EPN3, EPS15,
EPS15L1, EPS8, EPS8L1, EPS8L2, EPX, EQTN, ERAL1, ERAP1, ERBB2, ERBB4, ERBIN, ERCC2, ERCC3, ERCC4, ERCC5, ERCC6, ERCC6L2, ERCC8, ERF, ERG, ERG28, ERGIC1, ERGIC2, ERGIC3, ERI1,
ERLIN1, ERLIN2, ERMN, ERN1, ERO1A, ERO1B, ERP27, ERP29, ERP44, ERRFI1, ERV3-1, ESAM, ESCO2, ESD, ESPL1, ESR1, ESR2, ESRP1, ESRP2, ESRRA, ESRRB, ESS2, ESX1, ETF1, ETFA,
ETFB, ETFRF1, ETHE1, ETNPPL, ETS1, ETS2, ETV1, ETV2, ETV3, ETV3L, ETV5, ETV7, EVA1A, EVC2, EVI5, EVPL, EVX1, EWSR1, EXD2, EXD3, EXO1, EXO5, EXOC2, EXOC3L1, EXOC8,
EXOG, EXOSC1, EXOSC10, EXOSC2, EXOSC3, EXOSC4, EXOSC5, EXOSC7, EXOSC8, EXOSC9, EXT1, EXT2, EXTL2, EXTL3, EYA1, EYA2, EYA3, EYA4, EYS, EZH2, EZR, F11, F11R, F12, F2,
F2R, F2RL1, F3, F5, F9, FA2H, FAAP24, FABP1, FABP3, FABP4, FABP5, FABP7, FABP9, FADS1, FAF1, FAF2, FAH, FAHD1, FAM107A, FAM110B, FAM111A, FAM120B, FAM151A, FAM162A, FAM168B,
FAM170A, FAM171A1, FAM193B, FAM209A, FAM209B, FAM20A, FAM20B, FAM20C, FAM220A, FAM234A, FAM32A, FAM3B, FAM3C, FAM50A, FAM50B, FAM53A, FAM76B, FAM81B, FAM9C, FAN1, FANCA, FANCC, FANCD2, FANCE, FANCG,
FANCI, FAR1, FAR2, FAS, FASLG, FASN, FASTK, FASTKD1, FASTKD2, FASTKD3, FASTKD4, FASTKD5, FAT1, FAT2, FAT4, FATE1, FBH1, FBL, FBLN1, FBLN2, FBLN5, FBLN7, FBN1, FBP1, FBP2,
FBXL14, FBXL21P, FBXL3, FBXO11, FBXO2, FBXO22, FBXO25, FBXO38, FBXO43, FBXO5, FBXO7, FBXO8, FBXW11, FBXW7, FBXW8, FCER2, FCGBP, FCGR2A, FCGR3A, FCGR3B, FCHO1, FCHO2, FCN2, FCRL4, FCRLB,
FDFT1, FDPS, FDX1, FDXR, FECH, FEM1B, FEN1, FER, FERD3L, FERMT2, FERMT3, FES, FETUB, FEV, FEZ1, FEZF1, FEZF2, FFAR4, FGA, FGB, FGD1, FGD2, FGD3, FGD4, FGD5,
FGD6, FGF10, FGF12, FGF13, FGF14, FGF2, FGF22, FGF3, FGF4, FGF7, FGF9, FGFR1, FGFR2, FGFR3, FGFR4, FGFRL1, FGG, FGL1, FGL2, FGR, FH, FHIT, FHL1, FHL2, FHL3,
FHL5, FHOD1, FIBIN, FIBP, FIG4, FIGLA, FIGN, FIGNL1, FILIP1L, FIS1, FITM2, FIZ1, FKBP15, FKBP1A, FKBP2, FKBP3, FKBP4, FKBP5, FKBP9, FKRP, FKTN, FLCN, FLG, FLG2, FLI1,
FLNA, FLNB, FLOT1, FLOT2, FLRT2, FLT1, FLT3, FLT4, FLVCR1, FMN1, FMNL1, FMO3, FN1, FNBP1, FNBP1L, FNDC11, FNDC3A, FNDC4, FNDC5, FNDC8, FOLH1, FOLH1B, FOLR1, FOS, FOSB,
FOSL1, FOSL2, FOXA1, FOXA2, FOXA3, FOXB1, FOXB2, FOXC1, FOXC2, FOXD1, FOXD2, FOXD4, FOXD4L1, FOXD4L3, FOXD4L4, FOXD4L5, FOXD4L6, FOXE1, FOXE3, FOXF1, FOXF2, FOXG1, FOXH1, FOXI1, FOXI2,
FOXI3, FOXJ1, FOXJ2, FOXJ3, FOXK1, FOXK2, FOXL1, FOXL2, FOXN1, FOXN2, FOXN3, FOXN4, FOXO1, FOXO3, FOXO4, FOXP1, FOXP2, FOXP3, FOXP4, FOXQ1, FOXR1, FOXR2, FOXRED1, FOXS1, FPGS,
FPR1, FRA10AC1, FREM2, FRG2, FRG2B, FRG2C, FRK, FRMPD1, FRS2, FSCN1, FSD1, FSHB, FST, FSTL1, FSTL3, FTCD, FTH1, FTL, FTMT, FTO, FTSJ3, FUBP1, FUBP3, FUCA1, FUCA2,
FUNDC2, FURIN, FUS, FUT1, FUT2, FUT3, FUT4, FUT5, FUT6, FUT7, FUT8, FUT9, FUZ, FXN, FXR2, FXYD2, FXYD3, FYB1, FYCO1, FYN, FYRD1, FZD4, FZD8, G0S2, G3BP1,
G6PD, GAA, GABARAP, GABARAPL1, GABARAPL2, GABPA, GABPB1, GABPB2, GABRB2, GADD45A, GADD45B, GADD45G, GADD45GIP1, GAK, GAL, GAL3ST4, GALC, GALE, GALK1, GALM, GALNS, GALNT1, GALNT15, GALNT16, GALNT2,
GALNT3, GALNT6, GALNT7, GALT, GAMT, GANAB, GAPDH, GAPDHS, GAPVD1, GAR1, GAREM2, GARIN3, GARIN4, GARS1, GART, GAS6, GASK1B, GATA1, GATA3, GATA4, GATA5, GATA6, GATAD1, GATAD2A, GATB,
GATC, GATD1, GATM, GBA1, GBA2, GBE1, GBF1, GBP2, GBP4, GBP6, GBX1, GBX2, GC, GCA, GCAT, GCC1, GCC2, GCDH, GCFC2, GCGR, GCH1, GCHFR, GCK, GCKR, GCM1,
GCM2, GCNA, GCNT1, GCNT3, GCSH, GDA, GDAP1, GDF15, GDF2, GDI1, GDI2, GDPD3, GEM, GEMIN2, GEMIN4, GEMIN5, GEMIN7, GEMIN8, GEN1, GET1, GET3, GFER, GFI1, GFI1B, GFPT1,
GFRA1, GFRA3, GFRA4, GFUS, GGA1, GGA2, GGA3, GGACT, GGCT, GGH, GGNBP2, GGT1, GGT6, GGTLC2, GHDC, GHITM, GHRHR, GIMAP5, GIMAP8, GINM1, GINS1, GIPC1, GIPC2, GJA1, GJB2,
GK, GK2, GKAP1, GKN1, GLA, GLB1, GLB1L, GLB1L2, GLB1L3, GLCE, GLDC, GLG1, GLI1, GLI3, GLI4, GLIPR1L1, GLIPR2, GLIS1, GLIS2, GLIS3, GLMP, GLO1, GLOD4, GLRA1, GLRX,
GLRX2, GLRX3, GLRX5, GLS, GLS2, GLTP, GLUD1, GLUD2, GLUL, GLYAT, GLYATL1, GLYATL2, GLYATL3, GLYCTK, GLYR1, GM2A, GMDS, GMEB1, GMEB2, GMNC, GMNN, GMPPA, GMPPB, GNA11, GNA13,
GNA14, GNAI1, GNAI2, GNAI3, GNAL, GNAQ, GNAS, GNAT3, GNAZ, GNB1, GNB2, GNB3, GNB4, GNB5, GNG10, GNG12, GNG2, GNG4, GNG5, GNG7, GNL1, GNL2, GNL3, GNL3L, GNPAT,
GNPDA1, GNPDA2, GNPNAT1, GNPTAB, GNPTG, GNS, GOLGA1, GOLGA2, GOLGA3, GOLGA4, GOLGA5, GOLGA6A, GOLGA6B, GOLGA6C, GOLGA6D, GOLGA7, GOLGA8H, GOLGA8J, GOLGA8M, GOLGA8N, GOLGA8O, GOLGA8R, GOLGB1, GOLIM4, GOLM1,
GOLM2, GOLPH3, GOLT1B, GON4L, GOPC, GORAB, GORASP1, GORASP2, GOSR1, GOSR2, GOT1, GOT2, GP1BA, GP2, GP5, GP6, GPA33, GPAT2, GPAT3, GPAT4, GPBP1, GPBP1L1, GPC1, GPC2, GPC3,
GPC4, GPC6, GPD1, GPD1L, GPER1, GPI, GPLD1, GPM6A, GPN1, GPNMB, GPR107, GPR143, GPR155, GPR161, GPR180, GPRASP3, GPRC5A, GPRC5B, GPRC5C, GPS1, GPSM1, GPT, GPX1, GPX2, GPX3,
GPX4, GPX7, GRAP2, GRB14, GRB2, GREB1, GRHL1, GRHL2, GRHL3, GRHPR, GRIA1, GRIA2, GRID1, GRIK4, GRIK5, GRIN1, GRIN2A, GRIN2B, GRINA, GRIP1, GRIPAP1, GRK5, GRM1, GRM5, GRN,
GRPEL1, GRPEL2, GRSF1, GRWD1, GSAP, GSC, GSC2, GSDMC, GSK3B, GSN, GSR, GSS, GSTA1, GSTA2, GSTA3, GSTA5, GSTCD, GSTK1, GSTM2, GSTM3, GSTO1, GSTO2, GSTP1, GSTT1, GSTZ1,
GSX1, GSX2, GTF2B, GTF2E2, GTF2F1, GTF2F2, GTF2I, GTF2IRD1, GTF2IRD2, GTF2IRD2B, GTF3A, GTF3C1, GTPBP10, GTPBP2, GTPBP3, GTPBP4, GTPBP8, GUCA2A, GUCA2B, GUCY1B1, GUSB, GYG1, GYPA, GZF1, GZMA

Link: http://amigo.geneontology.org/amigo/term/GO:0043227
